GOBP_MEIOTIC_SPINDLE_ORGANIZATION
Homo sapiens, MSigDB 2026.2.Hs, GO biological process

meiotic spindle organization

Exact source: GO:0000212

Members (15):
TUBG2 WASHC5 TUBB8 TUBG1 GOLGA2 SKA2 NDC80 MOS SKA1 SKA3 DCAF13 PTEN KATNAL2 AURKA DDB1
